tail vertebral pre-cartilage condensation
Mus musculus, Alliance of Genome Resources curated wild-type expression

Identifier: EMAPA:18045
Parent terms: is a vertebral pre-cartilage condensation; part of axial skeleton tail region
Child terms with annotated genes: Tl1 vertebral pre-cartilage condensation (2); Tl2 vertebral pre-cartilage condensation (1); Tl3 vertebral pre-cartilage condensation (1)
Aspect: anatomical structure

Genes expressed here (14):
- Dpt (dermatopontin): (TS23, RNA in situ) PMID:21267068
- Fgfr3 (fibroblast growth factor receptor 3): (TS19, RNA in situ) PMID:28169396
- Fgfr2 (fibroblast growth factor receptor 2): (TS19, RNA in situ) PMID:28169396
- Foxc1 (forkhead box C1): (TS20, RNA in situ) PMID:9545561
- Gata6 (GATA binding protein 6): (TS20, RNA in situ) PMID:18191120
- Lef1 (lymphoid enhancer binding factor 1): (TS22, RNA in situ) PMID:8223271
- Ndnf (neuron-derived neurotrophic factor): (TS23, RNA in situ) PMID:21267068
- Foxl1 (forkhead box L1): (TS20, RNA in situ) PMID:8674414
- Hoxd8 (homeobox D8): (TS20, RNA in situ) PMID:1982431
- Nsg2 (neuron specific gene family member 2): (TS23, RNA in situ) PMID:21267068
- Foxc2 (forkhead box C2): (TS20, RNA in situ) PMID:8674414
- Lrrtm1 (leucine rich repeat transmembrane neuronal 1): (TS23, RNA in situ) PMID:21267068
- Stc1 (stanniocalcin 1): (TS22, immunohistochemistry) PMID:11691643
- Rarg (retinoic acid receptor, gamma): (TS21, RNA in situ) PMID:10842077

Further genes annotated to more specific terms (2):
- Hoxb6 (homeobox B6)
- Hoxb8 (homeobox B8)
